Set: cell-substrate junction
Species: Homo sapiens
Database: Harmonizome dataset GO Cellular Component Annotations 2023
Description: A cell junction that forms a connection between a cell and the extracellular matrix. (Gene Ontology, GO_0030055)
Link: http://amigo.geneontology.org/amigo/term/GO:0030055
Set type: cellular component
Association: gene-cellular component associations from curated gene annotations
Measurement: association by literature curation

Genes (396):
ABCB4 ACTB ACTC1 ACTG1 ACTN1 ACTN2 ACTN3 ACTN4 ACTR2 ACTR3 ADAM10 ADAM17 ADAM9 ADD1 ADGRB1 ADGRE5 AFAP1 AHNAK AIF1L AKAP12 ALCAM ALKBH6 ALOX15B ANXA1 ANXA5
ANXA6 ARF1 ARF6 ARHGAP22 ARHGAP24 ARHGEF2 ARHGEF7 ARL14EP ARL2 ARMC5 ARPC1B ARPC2 ARPC3 ARPC5 ARPC5L ASAP3 ATP6V0A2 ATP6V0C AVIL B2M BCAR1 BCAR3 BSG CALR CAPN1
CAPN2 CAPN5 CASK CASS4 CAT CAV1 CAV2 CAV3 CD151 CD44 CD46 CD59 CD81 CD9 CD99 CD99L2 CDC42 CDC42EP1 CDH13 CDH2 CEL CFL1 CHP1 CLASP1 CLASP2
CLTC CNN1 CNN2 CNN3 COL17A1 CORO1B CORO1C CORO2B CPNE3 CSPG4 CSRP1 CSRP2 CTNNA1 CTNNB1 CTTN CXCR4 CYFIP1 DAB2 DAG1 DCAF6 DDR2 DMD DNM2 DOCK7 DPP4
DST DYNLL1 EFNB2 EFS EGFR EHD3 ENAH ENG EPB41L2 EPHA2 EPPK1 ERBIN EVL EZR FAM107A FAT1 FBLIM1 FBLN7 FERMT1 FERMT2 FERMT3 FES FGFR3 FHL1 FHL2
FHL3 FLNA FLNB FLNC FLOT1 FLOT2 FLRT1 FLRT2 FLT1 FOCAD FZD1 FZD2 G3BP1 GDI2 GFRAL GIT1 GIT2 GJA1 GNA12 GNA13 GNB2 GRB7 GSN HACD3 HCK
HMCN1 HMGA1 HNRNPK HSP90B1 HSPA1A HSPA1B HSPA5 HSPA8 HSPA9 HSPB1 HSPG2 HYOU1 ICAM1 IGF2R IL16 IL33R ILK IQGAP1 IRF2 ITGA1 ITGA11 ITGA2 ITGA3 ITGA4 ITGA5
ITGA6 ITGA8 ITGAV ITGB1 ITGB1BP1 ITGB2 ITGB3 ITGB4 ITGB5 ITGB6 ITGB7 ITGB8 ITGBL1 JAK1 JAK2 JUP KIF23 KLF11 KRAS L1CAM LAMTOR3 LASP1 LAYN LCP1 LIMA1
LIMD1 LIMS1 LIMS2 LMLN LMO7 LPP LPXN LRP1 MAP2K1 MAP2K2 MAP4K4 MAPK1 MAPK3 MAPRE1 MAPRE2 MARCKS MCAM MDC1 MISP MME MMP14 MPRIP MPZL1 MRC2 MSN
MYH9 NCKAP1 NCSTN NECTIN2 NEDD9 NELL1 NEXN NFASC NHERF2 NME2 NPM1 NRAP NUMB P4HB PABPC1 PACSIN2 PAK4 PALLD PARVA PARVB PARVG PCBP2 PDCD6IP PDGFRB PDIA3
PDLIM1 PDLIM7 PEAK1 PEAK3 PFN1 PGM5 PHLDB2 PI4KA PIP5K1A PIP5K1C PLAU PLAUR PLEC PPFIA1 PPFIBP1 PPIA PPIB PPP1CB PPP1CC PPP1R12A PRAG1 PRKAR2A PROCR PRSS8 PTK2
PTK2B PTK7 PTPRA PTPRC PVR PXN RAB10 RAB21 RAC1 RAC2 RALA RDX REXO2 RHOA RHOB RHOG RND3 RPL10A RPL12 RPL13A RPL17 RPL18 RPL19 RPL22 RPL27
RPL3 RPL30 RPL31 RPL37A RPL38 RPL4 RPL5 RPL6 RPL7 RPL7A RPL8 RPL9 RPLP0 RPLP1 RPLP2 RPS10 RPS11 RPS13 RPS14 RPS15 RPS16 RPS17 RPS18 RPS19 RPS2
RPS29 RPS3 RPS3A RPS4X RPS5 RPS7 RPS8 RPS9 RRAS RRAS2 RSU1 S100A7 SCARB2 SCARF2 SENP1 SHROOM4 SLC4A2 SLC6A4 SLC9A1 SLC9A5 SMPX SNAP23 SNTB1 SNTB2 SORBS1
SORBS3 SPRY4 SRC SRCIN1 SRP68 STX16 SVIL SYNE2 SYNPO2 TES TGFB1I1 TGM2 THSD1 THY1 TLE2 TLN1 TLN2 TM4SF20 TMEM98 TNC TNFSF13B TNS1 TNS2 TNS3 TNS4
TPM4 TRIOBP TRIP6 TRPV4 TSPAN4 TSPAN9 TWF1 UBOX5 USP33 VASP VCL VIM XIRP1 XIRP2 YES1 YWHAB YWHAE YWHAG YWHAQ YWHAZ ZYX
